esophagus
Danio rerio, FishEnrichr library Phenotype GeneRIF Predicted zscore

Set type: genes predicted for the term from their co-expression with genes already linked to it

Genes (65):
- kremen1 (kringle containing transmembrane protein 1)
- myo6b (myosin VIb)
- slco1d1 (solute carrier organic anion transporter family, member 1D1)
- kcng4b (potassium voltage-gated channel modifier subfamily G member 4b)
- tmc2a (transmembrane channel-like 2a)
- bmp2a (bone morphogenetic protein 2a)
- pax2a (paired box 2a)
- apoc1 (apolipoprotein C1)
- atoh1a (atonal bHLH transcription factor 1a)
- hamp (hepcidin antimicrobial peptide)
- angptl6 (angiopoietin like 6)
- cdx1a (caudal type homeobox 1a)
- rdh1 (retinol dehydrogenase 1)
- cdx1b (caudal type homeobox 1 b)
- hnf1ba (HNF1 homeobox Ba)
- tm4sf4 (transmembrane 4 L six family member 4)
- pllp (plasmolipin)
- foxa2 (forkhead box A2)
- cyp3a65 (cytochrome P450, family 3, subfamily A, polypeptide 65)
- leg1.1 (liver-enriched gene 1, tandem duplicate 1)
- cldn15lb (claudin 15-like b)
- dio1 (iodothyronine deiodinase 1)
- fabp1b.1 (fatty acid binding protein 1b, tandem duplicate 1)
- rbm24a (RNA binding motif protein 24a)
- agt (angiotensinogen)
- fabp2 (fatty acid binding protein 2, intestinal)
- cdo1 (cysteine dioxygenase, type I)
- tmc1 (transmembrane channel-like 1)
- aldh1a3 (aldehyde dehydrogenase 1 family, member A3)
- anxa4 (annexin A4)
- gfi1aa (growth factor independent 1A transcription repressor a)
- cobl (cordon-bleu WH2 repeat protein)
- six1b (SIX homeobox 1b)
- gamt (guanidinoacetate N-methyltransferase)
- f10 (coagulation factor X)
- pcsk5a (proprotein convertase subtilisin/kexin type 5a)
- soat2 (sterol O-acyltransferase 2)
- tm4sf5 (transmembrane 4 L six family member 5)
- otol1a (otolin 1a)
- gdf6a (growth differentiation factor 6a)
- fgf10a (fibroblast growth factor 10a)
- shbg (sex hormone-binding globulin)
- slc2a2 (solute carrier family 2 member 2)
- erbb3b (erb-b2 receptor tyrosine kinase 3b)
- col9a1b (collagen, type IX, alpha 1b)
- gpx4a (glutathione peroxidase 4a)
- sox21a (SRY-box transcription factor 21a)
- leg1.2 (liver-enriched gene 1, tandem duplicate 2)
- esr2b (estrogen receptor 2b)
- sdc2 (syndecan 2)
- ifng1r (interferon gamma related)
- slc17a8 (solute carrier family 17 member 8)
- fgf19 (fibroblast growth factor 19)
- fgf10b (fibroblast growth factor 10b)
- s100s (S100 calcium binding protein S)
- dhrs9 (dehydrogenase/reductase 9)
- osbpl2b (oxysterol binding protein-like 2b)
- sparc (secreted protein, acidic, cysteine-rich (osteonectin))
- hsd17b4 (hydroxysteroid 17-beta dehydrogenase 4)
- ttpa (tocopherol (alpha) transfer protein)
- slc34a2a (solute carrier family 34 member 2a)
- slc26a3.1 (solute carrier family 26 member 3)
- met (MET proto-oncogene, receptor tyrosine kinase)
- cd36 (CD36 molecule (CD36 blood group))
- cat (catalase)
